Set: GOBP_POSITIVE_REGULATION_OF_NK_T_CELL_ACTIVATION
Species: Homo sapiens
Database: MSigDB 2026.2.Hs, GO biological process
Description: positive regulation of NK T cell activation
Exact source: GO:0051135

Members (9):
- HSPH1 (heat shock protein family H (Hsp110) member 1)
- IL12A (interleukin 12A)
- IL12B (interleukin 12B)
- IL12RB1 (interleukin 12 receptor subunit beta 1)
- IL12RB2 (interleukin 12 receptor subunit beta 2)
- IL18 (interleukin 18)
- IL23A (interleukin 23 subunit alpha)
- IL23R (interleukin 23 receptor)
- RASAL3 (RAS protein activator like 3)
